# resistance to chemicals: decreased (echinocandin B)

Organism: Saccharomyces cerevisiae S288C
Source: Saccharomyces Genome Database phenotype annotations

Genes whose perturbation gives this phenotype (8):
- CNM67 (Cnm67p): null, classical genetics PMID:18628907
- IWR1 (Iwr1p): null, classical genetics PMID:18628907
- SEH1 (Seh1p): null, classical genetics PMID:18628907
- ERG4 (delta(24(24(1)))-sterol reductase): null, classical genetics PMID:18628907
- TLG2 (t-SNARE syntaxin TLG2): null, classical genetics PMID:18628907
- BRE1 (E3 ubiquitin-protein ligase BRE1): null, classical genetics PMID:18628907
- BEM4 (Bem4p): null, classical genetics PMID:8754840
- ARP5 (actin-related protein ARP5): null, classical genetics PMID:18628907

Parent terms: is a resistance to chemicals: decreased
